Organism: Homo sapiens
Source: Enrichr library Elsevier Pathway Collection
Set type: genes taking part in a curated pathway
Resource: http://www.transgene.ru/disease-pathways/

Genes (30):
MAP2K2, SRC, GCG, STXBP1, RAF1, VAMP1, BRAF, GNA11, RHOA, RAB3A, RASGRF1, WAS, HRAS, GNAS, RAP1A, RAPGEF3, VAPA, ADRB2, SYT1, CDC42, MAP2K1, SYN1, VAV1, GCGR, ITPR1,
MAPK3, RASGRP1, RIMS2, UNC13A, STX1A

Set: High Fat Diet Activates cAMP Related Exocytosis in Synapse and Endocrine Cell
